Organism: Pseudomonas aeruginosa PAO1
Source: iModulonDB, dataset precise364
Method: independent component analysis of an RNA expression compendium
Expression variance explained: 0.21%

Member genes:
- PA1137: oxidoreductase [Energy production and conversion]
- PA3515: hypothetical protein [Translation, ribosomal structure and biogenesis]
- PA3516: adenylosuccinate lyase [Nucleotide transport and metabolism]
- PA3517: adenylosuccinate lyase [Nucleotide transport and metabolism]
- PA3518: hypothetical protein [Coenzyme transport and metabolism]
- PA3519: hypothetical protein [Coenzyme transport and metabolism]
- PA3521: hypothetical protein [Cell wall/membrane/envelope biogenesis]
- PA3522: resistance-nodulation-cell division (RND) efflux transporter [Intracellular trafficking, secretion, and vesicular transport]
- PA3523: resistance-nodulation-cell division (RND) efflux membrane fusion protein [Cell wall/membrane/envelope biogenesis]
- PA3574a: copper chaperone CopZ [Inorganic ion transport and metabolism]
- PA3920: metal transporting P-type ATPase [Inorganic ion transport and metabolism]
- PA4878: transcriptional regulator [Transcription]

iModulon: CueR iModulon
Regulator: CueR
Function: Copper adaptation/transport
Category: Metal Homeostasis
Overlap with the known regulon: precision 33%, recall 100%
